# KINASE INHIBITOR 2 [PMID: 30199702]

Organism: Homo sapiens
Source: DGIdb

Targets (6):
- CDK1 (cyclin dependent kinase 1): inhibitor; GuideToPharmacology
- CDK2 (cyclin dependent kinase 2): inhibitor; GuideToPharmacology
- CDK5 (cyclin dependent kinase 5): inhibitor; GuideToPharmacology
- CDK9 (cyclin dependent kinase 9): inhibitor; GuideToPharmacology
- CLK4 (CDC like kinase 4): inhibitor; GuideToPharmacology
- DYRK3 (dual specificity tyrosine phosphorylation regulated kinase 3): inhibitor; GuideToPharmacology
